Organism: Homo sapiens
Source: Gene Ontology annotations
Aspect: biological process
Evidence codes: IDA direct assay

Genes annotated directly (1):
- RAB25 (RAB25, member RAS oncogene family): involved in, IDA PMID:17925226

Further genes annotated to more specific terms (2):
SRGAP2 SRGAP2C

GO term: pseudopodium organization
A process that is carried out at the cellular level which results in the assembly, arrangement of constituent parts, or disassembly of a pseudopodium, a temporary protrusion or retractile process of a cell, associated with cellular movement.
Identifier: GO:0031268
Synonyms: pseudopodium organisation
Parent terms: is a plasma membrane bounded cell projection organization
Child terms with annotated genes: pseudopodium assembly (2)
